pulmonary artery endothelial tube morphogenesis (GO:0061155)
Homo sapiens, miEAA, GO Annotations indirect mature

microRNAs (1):
hsa-let-7i-5p
